# hydrocortisone

Organism: Homo sapiens
Source: DSigDB
Evidence: ChEMBL activity

Targets (5):
- HIF1A (hypoxia inducible factor 1 subunit alpha): Potency 199.5 nM
- HSD17B10 (hydroxysteroid 17-beta dehydrogenase 10): Potency 31622.8 nM
- NR3C1 (nuclear receptor subfamily 3 group C member 1)
- NFE2L2 (NFE2 like bZIP transcription factor 2): Potency 163.6 nM; Potency 29.1 nM; Potency 73.1 nM
- NFKB1 (nuclear factor kappa B subunit 1): Potency 14.1 nM
